incomplete, asymmetric septum
Schizosaccharomyces pombe, PomBase single-locus phenotype annotations

A septation phenotype observed in the vegetative growth phase of the life cycle in which a cell forms a septum that does not have uniform thickness and does not extend over the entire cell division site.

Identifier: FYPO:0005840
Synonyms: discontinuous, asymmetric secondary septum; incomplete, asymmetric secondary cell septum; incomplete, asymmetric secondary cell septum during vegetative growth; incomplete, asymmetric secondary septum
Parent terms: is a incomplete septum

Genes whose perturbation gives this phenotype (2):
- cdc15 (F-BAR domain protein Cdc15): cdc15-delta2(IDR) (partial_amino_acid_deletion, Not assayed or wild type, microscopy) PMID:31509478
- smi1 (beta-glucan synthase adaptor protein Smi1): smi1-1 (amino_acid_mutation, Not assayed or wild type, microscopy) PMID:34910579
